GO term: positive regulation of glial cell proliferation
Species: Danio rerio
Database: Gene Ontology annotations
Description: Any process that activates or increases the rate or extent of glial cell proliferation.
Identifier: GO:0060252
Parent terms: is a positive regulation of cell population proliferation; is a positive regulation of gliogenesis; is a regulation of glial cell proliferation
Regulates: positively regulates glial cell proliferation
Aspect: biological process
Evidence codes: IMP mutant phenotype

Genes annotated directly (1):
- stat3 (signal transducer and activator of transcription 3 (acute-phase response factor)): acts upstream of or within, IMP PMID:19450453
